GO term: ER body organization
Species: Arabidopsis thaliana
Database: Gene Ontology annotations
Description: A process that is carried out at the cellular level which results in the formation of ER (endoplasmic reticulum) body. ER body is a compartment found in plant cells that is derived from the ER. The structures have a characteristic shape and size (10 mm long and 0.5 mm wide) and are surrounded with ribosomes. They have been found in Arabidopsis thaliana and related Brassicaceae species.
Identifier: GO:0080119
Synonyms: endoplasmic reticulum body organization; ER body organisation
Parent terms: is a organelle organization
Aspect: biological process
Evidence codes: IBA biological aspect of ancestor; IEA electronic annotation; IGI genetic interaction; IMP mutant phenotype

Genes annotated directly (8):
- AT4G15545 (PH-response transcription factor): acts upstream of or within, IGI with AT1G16520, AT1G56080, AT4G15545 PMID:30770459 | involved in, IEA; IBA
- ERMO2 (Sec23/Sec24 protein transport family protein): acts upstream of or within, IMP PMID:19933201
- PYK10 (Glycosyl hydrolase superfamily protein): acts upstream of or within, IMP PMID:19906837
- AT1G56080 (interactor of constitutive active ROPs protein): involved in, IEA
- AT1G16520 (interactor of constitutive active ROPs protein): involved in, IEA
- NAI2 (DNA topoisomerase-like protein): acts upstream of or within, IMP PMID:18780803
- GNL1 (GNOM-like 1): acts upstream of or within, IMP PMID:19933201
- BGLU18 (beta glucosidase 18): acts upstream of or within, IMP PMID:19147648
